Organism: Mus musculus
Source: Gene Ontology annotations
Aspect: cellular component
Evidence codes: IBA biological aspect of ancestor; IDA direct assay; IEA electronic annotation; ISO sequence orthology; ISS sequence or structural similarity

Genes annotated directly (16):
- Bloc1s1 (biogenesis of lysosomal organelles complex-1, subunit 1): part of, IDA PMID:15102850; IEA; IBA; ISO
- Bloc1s2 (biogenesis of lysosomal organelles complex-1, subunit 2): part of, IDA PMID:15102850; ISS; IBA; IEA; 1 more
- Bloc1s3 (biogenesis of lysosomal organelles complex-1, subunit 3): part of, IDA PMID:15102850; IDA PMID:17182842; IBA; IEA; 1 more
- Bloc1s4 (biogenesis of lysosomal organelles complex-1, subunit 4, cappuccino): part of, IDA PMID:12576321; IBA; IEA; ISO
- Bloc1s5 (biogenesis of lysosomal organelles complex-1, subunit 5, muted): part of, IDA PMID:12576321; IEA; ISS; IBA; 1 more
- Bloc1s6 (biogenesis of lysosomal organelles complex-1, subunit 6, pallidin): part of, IDA PMID:12576321; IDA PMID:17182842; IDA PMID:19546860; ISS; 3 more
- Cyth2 (cytohesin 2): part of, IDA PMID:30151872
- Dtnbp1 (dystrobrevin binding protein 1): part of, IDA PMID:17182842; IDA PMID:19546860; IDA PMID:22423091; ISS; 2 more
- Kxd1 (KxDL motif containing 1): colocalizes with, IDA PMID:22554196
- Pi4k2a (phosphatidylinositol 4-kinase type 2 alpha): colocalizes with, ISS; IEA; ISO
- Snap25 (synaptosomal-associated protein 25): colocalizes with, ISS; IEA; ISO
- Snap47 (synaptosomal-associated protein, 47): colocalizes with, ISS; ISO
- Snapin (SNAP-associated protein): part of, IDA PMID:15102850; IEA; IBA; ISO
- Stx12 (syntaxin 12): colocalizes with, ISS; IEA; ISO
- Washc1 (WASH complex subunit 1): colocalizes with, IDA PMID:20308062
- Washc4 (WASH complex subunit 4): colocalizes with, IEA; ISO

GO term: BLOC-1 complex
A protein complex required for the biogenesis of specialized organelles of the endosomal-lysosomal system, such as melanosomes and platelet dense granules. Many of the protein subunits are conserved between mouse and human; the mouse complex contains the Pallidin, Muted, Cappuccino, Dysbindin, Snapin, BLOS1, BLOS2, AND BLOS3 proteins.
Identifier: GO:0031083
Parent terms: is a BLOC complex
